Organism: Rattus norvegicus
Source: Rat Genome Database, Mammalian Phenotype annotations

Genes whose perturbation gives this phenotype (1):
- Tp53 (tumor protein p53): PMID:28834365

Phenotype: increased cellular sensitivity to ionizing radiation induced cell death
increased incidence of cell death following exposure to ionizing radiation
Identifier: MP:0004227
Synonyms: decreased cellular resistance to ionizing radiation; increased cellular susceptibility to ionizing radiation
Parent terms: is a increased sensitivity to induced cell death; is a increased cellular response to radiation
